Organism: Homo sapiens
Source: Harmonizome dataset HMDB Metabolites of Enzymes
Set type: metabolite
Association: protein-metabolite associations by manual literature curation
Measurement: association by literature curation

Genes (34):
LIPF, P4HB, CES1, PNLIPRP2, MOGAT2, LIPA, CETP, APOB, MTTP, SLC27A1, CPT1B, DGAT1, PNLIP, APOA5, MOGAT1, APOA4, PNPLA4, MOGAT3, MGLL, CPT1A, PNLIPRP1, LIPC, PNPLA3, LIPG, APOE,
LIPE, PLB1, APOC3, CD36, CEL, APOA1, DGAT2, CPT2, LPL

Set: TG(14:0/20:3n6/20:4(8Z,11Z,14Z,17Z))
Link: http://www.hmdb.ca/metabolites/HMDB42626
